fetal akinesia deformation sequence syndrome
Rattus norvegicus, Rat Genome Database disease ontology annotations

A syndrome characterized by decreased fetal movements, intrauterine growth restriction, joint contractures, and developmental anomalies, including lung hypoplasia, cleft palate, and cryptorchidism that often has material basis in mutation in a gene associated with the neuromuscular junction.

Identifier: DOID:0111375
Synonyms: arthrogryposis multiplex congenita-pulmonary hypoplasia syndrome; FADS; fetal akinesia deformation sequence; foetal akinesia deformation sequence syndrome; foetal akinesia sequence; Pena-Shokeir syndrome type 1
Parent terms: is a monogenic disease; is a arthrogryposis multiplex congenita; is a syndrome; is a Fetal Growth Retardation; is a Developmental Disease
Child terms with annotated genes: fetal akinesia deformation sequence syndrome 3 (2); fetal akinesia deformation sequence syndrome 1 (26); fetal akinesia deformation sequence syndrome 2 (1); fetal akinesia deformation sequence syndrome 4 (1)
Evidence codes: ISO sequence orthology

Genes annotated directly (2):
- Acta1 (actin, alpha 1, skeletal muscle): ISO from ClinVar PMID:25741868
- Agrn (agrin): ISO from ClinVar PMID:25741868

Further genes annotated to more specific terms (27):
- Dync1h1 (dynein cytoplasmic 1 heavy chain 1)
- Chrnd (cholinergic receptor nicotinic delta subunit)
- Bltp1 (bridge-like lipid transfer protein family member 1)
- Tmpo (thymopoietin)
- Rapsn (receptor-associated protein of the synapse)
- Dok7 (docking protein 7)
- Aldh5a1 (aldehyde dehydrogenase 5 family, member A1)
- Nup88 (nucleoporin 88)
- Aspm (assembly factor for spindle microtubules)
- Nalcn (sodium leak channel, non-selective)
- Unc50 (unc-50 inner nuclear membrane RNA binding protein)
- Asah1 (N-acylsphingosine amidohydrolase 1)
- Ror2 (receptor tyrosine kinase-like orphan receptor 2)
- Gldn (gliomedin)
- Ecel1 (endothelin converting enzyme-like 1)
- Dock7 (dedicator of cytokinesis 7)
- Spag16 (sperm associated antigen 16)
- Piezo2 (piezo-type mechanosensitive ion channel component 2)
- Scn8a (sodium voltage-gated channel alpha subunit 8)
- Ears2 (glutamyl-tRNA synthetase 2, mitochondrial)
- Ryr1 (ryanodine receptor 1)
- Musk (muscle associated receptor tyrosine kinase)
- Adss1 (adenylosuccinate synthase 1)
- Cntnap1 (contactin associated protein 1)
- Vps13d (vacuolar protein sorting 13 homolog D)
- Gfra4 (GDNF family receptor alpha 4)
- Fbln1 (fibulin 1)
